Set: nuclear inner membrane
Species: Homo sapiens
Database: Harmonizome dataset COMPARTMENTS Curated Protein Localization Evidence Scores
Description: The inner, i.e. lumen-facing, lipid bilayer of the nuclear envelope. (Gene Ontology, GO_0005637)
Set type: cellular component
Association: protein-cellular component associations by integrating evidence from manual literature curation
Measurement: association by literature curation

Genes (32):
- ATP11B (ATPase phospholipid transporting 11B (putative))
- LEMD3 (LEM domain containing 3)
- TMEM43 (transmembrane protein 43)
- TMPO (thymopoietin)
- LEMD2 (LEM domain nuclear envelope protein 2)
- SIGMAR1 (sigma receptor chaperone 1)
- LMNB1 (lamin B1)
- LMNB2 (lamin B2)
- SMAD3 (SMAD family member 3)
- SMAD1 (SMAD family member 1)
- CBX3 (chromobox 3)
- SIRT1 (sirtuin 1)
- LBR (lamin B receptor)
- ATP1B4 (ATPase Na+/K+ transporting family member beta 4)
- LRPPRC (leucine rich pentatricopeptide repeat containing)
- EMD (emerin)
- PSEN2 (presenilin 2)
- MATR3 (matrin 3)
- GHRHR (growth hormone releasing hormone receptor)
- P2RX7 (purinergic receptor P2X 7)
- P2RX6 (purinergic receptor P2X 6)
- P2RX4 (purinergic receptor P2X 4)
- P2RX5 (purinergic receptor P2X 5)
- P2RX2 (purinergic receptor P2X 2)
- P2RX3 (purinergic receptor P2X 3)
- P2RX1 (purinergic receptor P2X 1)
- ITPR1 (inositol 1,4,5-trisphosphate receptor type 1)
- UNC50 (unc-50 inner nuclear membrane RNA binding protein)
- ERN1 (endoplasmic reticulum to nucleus signaling 1)
- SUN1 (Sad1 and UNC84 domain containing 1)
- SUN2 (Sad1 and UNC84 domain containing 2)
- DPY19L2 (dpy-19 like 2)
